Disease: intracranial embolism
Species: Homo sapiens
Database: Rat Genome Database disease ontology annotations
Description: Blocking of a blood vessel in the SKULL by an EMBOLUS which can be a blood clot (THROMBUS) or other undissolved material in the blood stream. Most emboli are of cardiac origin and are associated with HEART DISEASES. Other non-cardiac sources of emboli are usually associated with VASCULAR DISEASES.
Identifier: DOID:4372
Synonyms: Brain Emboli; Brain Embolism; Brain Embolus; Cerebral Emboli; Cerebral Embolism; Cerebral embolism with cerebral infarction
Parent terms: is a cerebrovascular disease; is a Intracranial Embolism and Thrombosis
Evidence codes: IAGP association of genotype and phenotype

Genes annotated directly (1):
- KL (klotho): susceptibility, IAGP PMID:16973281
